Carbohydrate digestion and absorption
Homo sapiens, miEAA, miRPathDB KEGG mature

microRNAs (16):
hsa-miR-29a-3p, hsa-miR-422a, hsa-miR-4999-5p, hsa-miR-143-3p, hsa-miR-125a-5p, hsa-miR-2861, hsa-miR-10b-5p, hsa-miR-4746-3p, hsa-miR-184, hsa-miR-125b-5p, hsa-miR-708-5p, hsa-miR-29b-3p, hsa-miR-126-3p, hsa-miR-941, hsa-miR-7-5p, hsa-miR-1322
